Organism: Homo sapiens
Source: Harmonizome dataset HPO Gene-Disease Associations
Set type: phenotype
Association: gene-phenotype associations by mapping disease genes to disease phenotypes
Measurement: association by data aggregation

Genes (181):
A2ML1, AAGAB, ABCC11, ABCD4, ACOX1, AIP, AKT1, AKT2, ALG11, ALMS1, AMER1, ANOS1, ANTXR1, APC, AR, ARHGAP31, ARID1B, ASXL1, ATR, B3GLCT, BRAF, BRIP1, CBL, CCDC22, CDC6,
CDH1, CDK4, CDKN2A, CDKN2B, CDKN2D, CDT1, CHD7, CHEK2, CHRNG, CHST3, CILK1, COL14A1, COX7B, CPT2, CTNNB1, CUL4B, CYP17A1, CYP19A1, CYP21A2, DHCR7, DHODH, DOLK, DPAGT1, DUSP6, EDA,
EDARADD, EFNB1, EPHX1, ERCC6, EZH2, FEZF1, FGF17, FGF8, FGFR1, FGFR2, FIG4, FLRT3, FMR1, FOXL2, FRAS1, FREM2, GNAS, GNE, GNPTAB, GPC3, GPC4, GRIP1, HDAC4, HDAC8, HESX1,
HPGD, HS6ST1, HSD17B3, IBA57, IDH1, IDH2, IGF1R, IKBKG, IL17RD, INSR, KANSL1, KAT6B, KCTD1, KDM6A, KIFBP, KISS1R, KLLN, KRAS, LETM1, LMNA, MASP1, MC1R, MDM2, MEGF8, MLH1,
MSH2, MSH6, NECTIN1, NELFA, NIPBL, NRAS, NSD2, NSMF, OFD1, ORC1, ORC4, ORC6, PHF6, PIGL, PIGT, PIK3CA, PMM2, PNPLA6, POC1A, PORCN, POT1, PPM1D, PRKAR1A, PRKN, PRLR,
PROK2, PROKR2, PTCH1, PTEN, PTPN11, RAB3GAP2, RAB40AL, RAD21, RAF1, RB1CC1, RBM28, RIPK4, RIT1, RNF216, SDHB, SDHC, SDHD, SEMA3A, SEMA3E, SETBP1, SH3PXD2B, SLC52A2, SLC52A3, SLC67A1, SLCO2A1,
SMARCA2, SMC1A, SMC3, SMS, SOS1, SOX10, SPRY4, SSTR5, STK11, STUB1, TACR3, TBX3, TERT, TFAP2A, TFAP2B, TMCO1, TP53, TP63, TSG101, TWIST1, UBA1, UBE2A, UBR1, VTI1A, WASHC5,
WDR11, WNT3, WNT7A, WRN, ZBTB20, ZEB2

Gene list: abnormality of the breast
An abnormality of the breast. (Human Phenotype Ontology, HP_0000769)
Link: http://compbio.charite.de/hpoweb/showterm?id=HP:0000769
